Relations of Homo sapiens KRT79 in curated interaction databases, through Pathway Commons

KRT79 interacts with AAR2 (BioGRID) [PMID 28515276]; AGR2 (BioGRID) [PMID 30575818]; AP2M1 (BioGRID) [PMID 19380743]; BAG3 (BioGRID) [PMID 23824909]; BMI1 (IntAct/BioGRID) [PMID 34316702]; BTRC (IntAct/BioGRID) [PMID 19615732]; CBL (BioGRID) [PMID 19380743]; CRK (BioGRID) [PMID 19380743]; ECH1 (IntAct) [PMID 29426014]; EPS15 (BioGRID) [PMID 19380743]; ESR1 (IntAct) [PMID 25604459]; EVI5L (IntAct/BioGRID) [PMID 32296183]; GLI1 (BioGRID) [PMID 31462707]; HEXIM1 (BioGRID) [PMID 29845934]; HNRNPA1 (BioGRID) [PMID 25324306]; INPPL1 (BioGRID) [PMID 19380743]; KIF2C (IntAct/BioGRID) [PMID 26496610]; KRT13 (IntAct/BioGRID) [PMID 25416956, 31515488]; KRT14 (IntAct/BioGRID) [PMID 32296183]; KRT15 (IntAct/BioGRID) [PMID 25416956, 31515488, 32296183]; KRT16 (IntAct/BioGRID) [PMID 32296183]; KRT17 (BioGRID) [PMID 29859926]; KRT18 (IntAct/BioGRID) [PMID 32296183]; KRT19 (IntAct/BioGRID) [PMID 32296183]; KRT24 (IntAct/BioGRID) [PMID 32296183].
KRT79 interacts with KRT25 (IntAct/BioGRID) [PMID 32296183]; KRT27 (IntAct/BioGRID) [PMID 32296183]; KRT28 (IntAct/BioGRID) [PMID 32296183]; KRT31 (IntAct/BioGRID) [PMID 25416956, 32296183]; KRT33B (IntAct/BioGRID) [PMID 25416956, 31515488, 32296183]; KRT34 (IntAct/BioGRID) [PMID 32296183]; KRT35 (IntAct/BioGRID) [PMID 32296183]; KRT36 (IntAct/BioGRID) [PMID 32296183]; KRT38 (IntAct/BioGRID) [PMID 25416956, 29892012, 31515488]; LARP7 (BioGRID) [PMID 29845934]; LGR4 (BioGRID) [PMID 24639526]; LIN28A (IntAct) [PMID 34816099]; MEPCE (BioGRID) [PMID 29845934]; NHLRC2 (BioGRID) [PMID 31594818]; PDHA1 (BioGRID) [PMID 34079125]; PIK3R2 (BioGRID) [PMID 19380743]; PRKN (BioGRID) [PMID 35256949]; SIRT1 (BioGRID) [PMID 23382074]; SYCE3 (IntAct/BioGRID) [PMID 32296183]; TANK (IntAct/BioGRID) [PMID 30561431]; TFCP2 (BioGRID) [PMID 31501420]; TRIM54 (IntAct/BioGRID) [PMID 32296183]; UBASH3B (BioGRID) [PMID 19380743]; USHBP1 (IntAct/BioGRID) [PMID 25416956]; YAP1 (BioGRID) [PMID 31501420].